Set: Microvascular Angina
Species: Homo sapiens
Database: Enrichr library DisGeNET
Set type: genes associated with a disease
Resource: https://www.disgenet.org

Genes (28):
ACE ADRB3 APOD ATRX BDKRB1 CARTPT CBLIF CHDH CNBP CRP DAXX EBP IFNG IFNGR1 IFNGR2 IL10 IL6 MTHFR NOS3 NPPA NPPB NSD1 PON1 RAG2 RETN
SGSM3 SREBF1 TNF
